Set: Myxedema Coma
Species: Homo sapiens
Database: Enrichr library MAGMA Drugs and Diseases
Set type: genes mapped to variants associated with a trait
Resource: https://github.com/nybell/drugsets/tree/main/DATA/GENESETS

Genes (9):
- SERPINE1 (serpin family E member 1)
- THBD (thrombomodulin)
- PPARG (peroxisome proliferator activated receptor gamma)
- THRB (thyroid hormone receptor beta)
- AHR (aryl hydrocarbon receptor)
- F9 (coagulation factor IX)
- TSHB (thyroid stimulating hormone subunit beta)
- NFE2L2 (NFE2 like bZIP transcription factor 2)
- THRA (thyroid hormone receptor alpha)
